# spinal cord dura mater

Organism: Mus musculus
Source: Alliance of Genome Resources curated wild-type expression
Aspect: anatomical structure

Genes expressed here (5):
- Gjb2 (gap junction protein, beta 2): (TS22, knock-in reporter) PMID:14686892
- Odr4 (odr4 GPCR localization factor homolog): (TS23, RNA in situ) PMID:21267068
- Nppc (natriuretic peptide type C): (TS22, RNA in situ) PMID:15196958
- Slc4a10 (solute carrier family 4, sodium bicarbonate cotransporter-like, member 10): (TS23, RNA in situ) PMID:15567717; (TS26, RNA in situ) PMID:15567717
- Tgfbi (transforming growth factor, beta induced): (TS26, RNA in situ) PMID:12963107; (TS23, RNA in situ) PMID:12963107; 2 more

Identifier: EMAPA:17806
Parent terms: part of spinal cord meninges; part of dura mater
